Organism: Mus musculus
Source: Mouse Genome Informatics, Mammalian Phenotype annotations of single-gene genotypes

Genes whose perturbation gives this phenotype (1):
- Dcn (decorin): Dcn<tm1Ioz>/Dcn<tm1Ioz> PMID:11140699

Phenotype: periodontal ligament hypercellularity
increased cell density of the periodontal ligament
Identifier: MP:0003669
Parent terms: is a abnormal periodontal ligament morphology
